# Abnormal conjugate eye movement

Organism: Homo sapiens
Source: Human Phenotype Ontology gene annotations
Further genes annotated only to more specific terms: 1264

Any deviation from the normal motor coordination of the eyes that allows for bilateral fixation on a single object.

Genes with this phenotype in their diseases (4):
- DAB1 (DAB adaptor protein 1): Spinocerebellar ataxia type 37 (ORPHA:363710, very frequent)
- DGUOK (deoxyguanosine kinase): mitochondrial DNA depletion syndrome 3 (hepatocerebral type) (OMIM:251880)
- FBXO28 (F-box protein 28): developmental and epileptic encephalopathy 100 (OMIM:619777, 1/1)
- SLC16A2 (solute carrier family 16 member 2): Allan-Herndon-Dudley syndrome (OMIM:300523)

Identifier: HP:0000549
Synonyms: Disconjugate eye movements
Parent terms: is a Abnormality of eye movement
Child terms with annotated genes: Strabismus (1227); Supranuclear gaze palsy (65); Impaired convergence (2)
